Organism: Macaca mulatta
Source: Gene Ontology annotations
Aspect: biological process
Evidence codes: IBA biological aspect of ancestor; IEA electronic annotation

Genes annotated directly (1):
- CHD7 (chromodomain helicase DNA binding protein 7): involved in, IEA; IBA

Genes annotated directly: involved in, IEA (7):
ATP6V1B1, ATP8A2, EPHB2, KCNQ1, NEUROG1, TBX3, TIFAB

Genes annotated directly: involved in, IBA (4):
- TMIE
- SOBP (sine oculis binding protein homolog)
- MYO6 (myosin VI)
- EYA1 (EYA transcriptional coactivator and phosphatase 1)

Further genes annotated to more specific terms (17):
NECTIN1, TPRN, WHRN, SOX9, PLS1, SPARC, HPN, HOXA1, OTOP1, LRIG1, MYO3B, TTC39C, TBX2, CLRN2, SOD1, NECTIN3, POU3F4

GO term: inner ear morphogenesis
The process in which the anatomical structures of the inner ear are generated and organized. The inner ear is the structure in vertebrates that contains the organs of balance and hearing. It consists of soft hollow sensory structures (the membranous labyrinth) containing fluid (endolymph) surrounded by fluid (perilymph) and encased in a bony cavity (the bony labyrinth). It consists of two chambers, the sacculus and utriculus, from which arise the cochlea and semicircular canals respectively.
Identifier: GO:0042472
Parent terms: is a embryonic morphogenesis; part of ear morphogenesis; part of inner ear development
Child terms with annotated genes: auditory receptor cell morphogenesis (6); otolith morphogenesis (3); semicircular canal morphogenesis (3); vestibular receptor cell morphogenesis (1); otic vesicle morphogenesis (1); cochlea morphogenesis (10)
